# histone methyltransferase binding

Organism: Canis lupus familiaris
Source: Gene Ontology annotations
Aspect: molecular function
Evidence codes: IBA biological aspect of ancestor; IEA electronic annotation

Binding to a histone methyltransferase enzyme.

Genes annotated directly (2):
- PRDM12 (PR/SET domain 12): enables, IBA; IEA
- RESF1 (retroelement silencing factor 1): enables, IBA; IEA

Genes annotated directly: enables, IEA (8):
- CBX1 (chromobox 1)
- PRDM1 (PR/SET domain 1)
- PRDM14 (PR/SET domain 14)
- CTNNB1 (catenin beta 1)
- PRDM4 (PR/SET domain 4)
- WIZ (WIZ zinc finger)
- NOP56 (NOP56 ribonucleoprotein)
- PHF1 (PHD finger protein 1)

Identifier: GO:1990226
Parent terms: is a enzyme binding
